Organism: Homo sapiens
Source: Enrichr library Rummagene signatures
Set type: gene sets mined from supplementary tables of open-access papers
Resource: https://rummagene.com/

Labelled up (1221):
AAK1 ABCA7 ABCB1 ABCG1 ABHD17B ABHD3 ABHD8 ABI1 ABLIM1 ABTB1 ACACB ACAP1 ACAP2 ACP6 ACSS1 ADA ADAM23 ADD3 ADGRG1 ADHFE1 AFF1 AGO4 AHNAK AK1 AKAP13
AKAP7 AKIRIN2 AKNA ALOX5 ALOX5AP ALPG ALPI ALPK1 ALPK2 ALPP AMT AMY1A AMY1B AMY1C AMY2A AMY2B ANAPC16 ANGEL2 ANK1 ANKDD1A ANKRD10 ANKRD12 ANKRD13A ANKRD13D ANKRD28
ANKRD44 ANKS1B ANO8 ANO9 ANTXR2 ANXA2 ANXA2P2 ANXA2R ANXA5 AP1G1 AP1G2 AP1S2 APAF1 APBB1IP APBB3 APH1B APOA1 APOBR APOL1 APOL2 APOL3 APOL4 APOLD1 APPBP2 APPL2
ARGLU1 ARHGAP1 ARHGAP12 ARHGAP15 ARHGAP25 ARHGAP30 ARHGAP4 ARHGAP45 ARHGAP9 ARHGEF1 ARHGEF18 ARHGEF3 ARHGEF6 ARID4A ARL16 ARL2BP ARL4C ARL6IP1 ARL6IP5 ARMC12 ARRDC2 ARRDC5 ARSA ARSG ASB2
ASF1A ATF7IP2 ATG16L1 ATG2A ATM ATMIN ATOSA ATP11B ATP2A3 ATP2B4 ATP6V0A1 ATP6V1G1 ATP8B2 ATXN1 AUTS2 B3GALT4 BAIAP2L2 BAK1 BAZ2B BCL11B BEX3 BEX4 BICRAL BIN1 BIN3
BIRC2 BIVM BLK BLZF1 BMAL1 BMF BMPR2 BORCS6 BRD1 BSDC1 BTD BTLA BTN2A1 BTN2A2 BTN2A3P C1QTNF6 C2CD2 C2CD4B C2CD5 C8orf44-SGK3 CA5B CABLES2 CACNA1I CACNA2D4 CALCOCO1
CALCOCO2 CALHM2 CAMK2G CAMK4 CAMTA1 CAPN1 CAPN12 CAPN3 CAPRIN2 CAPZB CASP1 CASP4 CASP5 CAST CAT CATSPER2 CBFA2T2 CBL CBLN3 CBX7 CCBE1 CCDC146 CCDC191 CCDC28A CCDC66
CCDC89 CCDC91 CCDC92 CCDC97 CCDC9B CCL20 CCM2 CCNDBP1 CCNG2 CCPG1 CCR4 CCR6 CCSER2 CD28 CD37 CD44 CD47 CD5 CD52 CD53 CD59 CD6 CD69 CD84 CD96
CDC14A CDC25B CDC42SE1 CDC42SE2 CDCA7 CDK19 CDKN1B CDKN2A CDKN2C CELF2 CEMIP2 CEP112 CEP128 CEP19 CEP68 CERK CES1 CES1P1 CFAP74 CFLAR CGGBP1 CHKB CHMP7 CHN1 CHRNA5
CHST12 CHST7 CHURC1 CIAO1 CILK1 CITED2 CLCC1 CLCF1 CLDND1 CLEC2D CLIC3 CLIP3 CLK4 CLN5 CLSTN1 CMKLR2 CNN2 CNPY4 CNTNAP1 COA8 COG4 COL5A1 COMMD6 COP1 CORO2A
CORO7 CPEB3 CPNE3 CPQ CRADD CRBN CRCP CREB1 CREB3L3 CREBBP CREBRF CRIP2 CRLF3 CRTAP CRY1 CRYGS CRYL1 CRYZL1 CSAD CSGALNACT1 CSNK1G2 CTAGE1 CTAGE15 CTAGE4 CTAGE6
CTAGE8 CTAGE9 CTDSP1 CTDSP2 CTLA4 CTSA CTSB CTSF CTSH CTSO CTSS CXXC5 CYB561 CYB5D2 CYFIP2 CYLD CYTH1 CYTH3 D2HGDH DAAM1 DAPP1 DAZ1 DAZ2 DAZ3 DAZ4
DAZAP2 DAZL DBP DCAF11 DCP2 DDX51 DECR1 DEDD2 DEF6 DENND6A DENR DGCR2 DGKA DGKQ DGLUCY DIAPH1 DIDO1 DIP2A DLEC1 DMAP1 DMC1 DMTF1 DNAH1 DNAJC28 DOCK11
DOCK8 DOCK9 DPEP2 DPYD DRC2 DTWD2 DTX2 DUSP16 DUSP19 DUSP22 DYRK2 E2F2 ECHDC2 ECI2 EEIG1 EEPD1 EFCAB14 EGLN3 EHD1 EID2B EIF4E3 ELAPOR1 ELAPOR2 ELF1 ELOVL5
EML4 EPB41 EPG5 EPHA4 EPHB6 EPS15 EPSTI1 ERCC5 ERMAP ERP27 ESYT1 ESYT2 EVA1B EVC EVI2A EVI2B EVL EXO5 EXOC1 EXOC7 F5 FAM107B FAM117A FAM13B FAM167A
FAM241A FAM50B FAM53B FBXL16 FBXO11 FBXO3 FCGBP FCMR FEZ2 FGD3 FGF9 FHIP2A FIG4 FKBP14 FKBP5 FLT3LG FLVCR2 FMC1 FMC1-LUC7L2 FOXN2 FOXO3 FRAT1 FUT7 FXYD5 FXYD7
FYB1 FYCO1 FYN GAB3 GABARAPL1 GABARAPL3 GABBR1 GADD45G GALC GALK2 GARRE1 GBP1 GBP2 GBP3 GCSAM GDPD3 GDPD5 GGA2 GIMAP6 GJC1 GLB1 GLCCI1 GLG1 GLIPR1 GLRX
GLS GMFG GNAS GNB5 GNRH1 GOLGA7 GORASP1 GPR137B GPR15 GPR155 GPR18 GPR34 GPR65 GPR68 GPRIN3 GPSM3 GRAP GRAPL GRIPAP1 GSTK1 H1-10 H1-2 H2AC25 H2AC4 H2AC8
H2BC13 H2BC5 HABP4 HACD1 HACD4 HAPLN3 HBP1 HDAC4 HDHD2 HEATR5B HEBP2 HECA HELZ HERC1 HERC6 HERPUD2 HIVEP2 HLF HMOX1 HNRNPU HNRNPUL1 HPGD HSD17B11 HSD17B7 HSH2D
HSPA1L HYPK ICA1 IDNK IDUA IFFO1 IFNA1 IFNA10 IFNA13 IFNA14 IFNA16 IFNA17 IFNA2 IFNA21 IFNA4 IFNA5 IFNA6 IFNA7 IFNA8 IFNAR1 IFNAR2 IGBP1 IGBP1C IGF2BP2 IGFLR1
IKZF3 IL10RB IL11RA IL12RB1 IL15 IL16 IL17F IL17RA IL17RD IL22 IL23R IL6R IL7R ING4 INKA1 INPP5D IPCEF1 IQGAP2 IRAG2 IRF1 IRF3 IRF9 IRS2 ISCU ISG20
ITGAL ITGB1 ITGB7 ITK ITM2B ITPKB JAK1 JAML JAZF1 JMJD1C JMJD7-PLA2G4B JSRP1 KANK1 KANSL1 KAT6A KATNIP KBTBD11 KCNG1 KCTD18 KDM5B KDM5D KDSR KIF5C KIFAP3 KIFC2
KIT KLF11 KLF12 KLF13 KLF2 KLF6 KLHL22 KLHL24 KLHL3 KLHL42 KLHL5 KLHL6 KLRB1 KMT2A KRCC1 L3MBTL3 LAPTM5 LAX1 LAYN LBH LCK LDLRAD4 LDOC1 LEF1 LEMD3
LEP LEPROTL1 LGALS3 LGMN LHPP LILRA1 LILRA2 LILRA3 LILRA4 LILRA6 LILRB1 LILRB2 LILRB5 LIME1 LIMS1 LINGO4 LIPT1 LMBRD1 LMO4 LMOD3 LMTK3 LONRF3 LPAR2 LPAR6 LPIN1
LPIN2 LPXN LRCH4 LRP10 LRP5 LRRC37A LRRC37A2 LRRC37A3 LRRC37B LRRN3 LSM14A LTB LUC7L3 LY6H LY9 LY96 LYSMD2 MACROH2A1 MAF MALT1 MAN1B1 MAN2B2 MAP1LC3B MAP1LC3B2 MAP3K1
MAP3K4 MAP3K5 MAP4K1 MAP4K4 MAPK8IP3 MARF1 MARK2 MAST3 MAT2B MATN2 MAU2 MBD4 MBNL1 MBP MBTD1 MCL1 MCM8 MCMDC2 MCUB MEF2D METTL21A METTL23 METTL9 MFGE8 MFHAS1
MFSD11 MGAT4A MGAT4B MIA2 MIB1 MIB2 MICAL1 MIGA1 MIGA2 MIMS2 MINDY1 MIS18BP1 MKNK2 MLKL MNDA MOAP1 MOV10 MPPE1 MPRIP MRFAP1 MRFAP1L1 MSC MTIF3 MTRR MTSS1
MVB12B MVP MXD3 MXD4 MXRA7 MYCBP2 MYD88 MYH4 MYH9 MYO18A MYO1F MYO5A MYO7A MYO9B MYOM2 N4BP1 N4BP2 NAAA NABP1 NADSYN1 NAGK NAP1L4 NAPRT NDRG3 NDUFAF7
NEDD4L NEO1 NFATC2IP NIBAN1 NIPAL3 NISCH NKTR NLRC5 NLRP1 NMRK1 NMT2 NMU NOA1 NPC1 NPC2 NPEPL1 NPHP3 NR2C1 NR3C1 NR3C2 NR5A2 NRBP2 NRIP1 NSF NSG1
NTAN1 NTRK2 NUAK2 NUB1 NUCB2 NUMA1 OCEL1 OCIAD1 ODF2L OFD1 OGA OGDH OGFR OGFRL1 OMA1 OPTN OSBPL1A OSBPL2 OSBPL7 OSTF1 OSTM1 OTUB2 OTUD1 OXR1 P2RX4
P2RX7 P2RY10 P4HTM PACS1 PAFAH1B1 PAG1 PAK2 PAQR3 PARP12 PARP4 PASK PATJ PBXIP1 PCMTD1 PCMTD2 PCYOX1 PDCD4 PDCD6IP PDE3B PDE7A PDPR PGAP3 PGAP6 PGGHG PGM2L1
PHACTR2 PHF11 PHF21A PHTF1 PHYKPL PI16 PIK3IP1 PIK3R1 PIM2 PIP4K2B PITPNM1 PKIA PLA2G2D PLA2G4B PLCB2 PLCD1 PLCG1 PLCH2 PLCL1 PLCL2 PLD1 PLEC PLEKHA1 PLEKHA2 PLEKHF1
PLEKHG3 PLEKHO2 PLPP6 PNISR PNMA3 PNPLA2 PNPLA7 POFUT1 POLR3GL PPA2 PPARG PPM1B PPM1M PPP1CB PPP1R12C PPP1R16B PPP1R2 PPP1R2B PPP1R2P1 PPP2R5C PPP4R1 PPP6R2 PRCP PRDM1 PRDM2
PRKACB PRKCH PRKCZ PRNP PRR5 PSAP PSMA1 PTBP3 PTEN PTPN12 PTPN13 PTPN2 PTPN22 PTPN4 PTPRCAP PYHIN1 PYROXD2 R3HDM4 RAB11FIP5 RAB31 RAB37 RAB3IP RAB43 RAB5B RAB8B
RABGAP1 RALGDS RALGPS1 RANBP2 RAP1GAP2 RAPGEF3 RAPGEF6 RASGRP1 RASGRP2 RASGRP3 RASSF2 RASSF7 RB1CC1 RBL2 RBM3 RBM33 RBM5 RBMS1 RCBTB2 RCSD1 REEP5 RENBP RERE RESF1 RETREG1
RFFL RFNG RFX7 RGS1 RGS18 RGS2 RHBDL2 RIGI RIPK2 RIPK3 RIPOR2 RNASEH2B RNASEL RNASET2 RNF103 RNF114 RNF144B RNF146 RNF149 RNF166 RNF38 RORA RORC RPS29 RPS6KA3
RRAGB RRAS RSBN1 RSRP1 RTKN2 RUNX1 RYR1 S100A13 S100A4 S100PBP S1PR4 SAMD9L SARAF SASH3 SBF1 SBK1 SCRN1 SDCBP SEC62 SELL SELPLG SEMA3E SENP7 SERINC1 SERINC5
SESN1 SETDB2 SGK3 SGSH SGSM2 SH2D3C SH3BGRL SH3KBP1 SH3PXD2A SH3TC1 SHC1 SHISA5 SHROOM4 SIDT2 SIGIRR SIRAL2 SIRPB1 SIRPG SIRT5 SKAP1 SLA SLAMF6 SLC12A9 SLC16A10 SLC16A5
SLC1A4 SLC25A35 SLC25A51 SLC25A52 SLC27A1 SLC35A1 SLC35A5 SLC35D2 SLC35E1 SLC35G1 SLC44A2 SLC46A3 SLC5A8 SLC66A3 SLC67A1 SLC8B1 SLC9A8 SLC9A9 SLFN5 SMAD3 SMAD5 SMAP1 SMARCA2 SMARCD3 SMCO4
SMIM14 SNAP29 SNRK SNTA1 SNX29 SNX29P2 SORL1 SOS1 SP110 SP140 SP140L SPG11 SPN SPOCK2 SPON1 SPSB1 SPSB2 SPSB3 SPTAN1 SPTLC1 SPTY2D1 SQSTM1 SRGN SRPK2 SSH3
SSTR2 ST3GAL5 ST6GALNAC1 ST6GALNAC6 STAM STAT1 STAT2 STK10 STK38 STK4 STON1 STON1-GTF2A1L STXBP2 SULT1A1 SULT1A2 SULT1A3 SULT1A4 SUN2 SUSD3 SYNE2 SYNJ1 SYNJ2 SYNJ2BP SYNRG SYT11
SYTL1 SYTL2 TAF1C TAGLN TANK TBC1D10C TBC1D2 TBC1D2B TBCC TBXAS1 TC2N TCF25 TCIRG1 TDP1 TDRD1 TENT5C TGFBI TGFBR2 TGIF1 THADA THBS3 THEMIS THRA TIAM1 TIMP1
TIMP2 TIPARP TJP3 TKTL1 TLE5 TMBIM1 TMC6 TMEM106B TMEM116 TMEM119 TMEM120A TMEM123 TMEM140 TMEM17 TMEM191B TMEM191C TMEM204 TMEM219 TMEM245 TMEM259 TMEM267 TMEM60 TMEM63A TMEM71 TMEM80
TMEM91 TMUB2 TMX4 TNFRSF25 TNFSF13B TNFSF15 TNFSF8 TNIK TNRC6B TNS3 TOB1 TOM1 TOP2B TP53I13 TP53INP1 TP63 TPP1 TPRG1L TRADD TRAF3IP3 TRAF5 TRAK2 TRANK1 TRAT1 TRIB1
TRIB2 TRIM13 TRIM52 TRIM69 TRIM8 TRRAP TSC1 TSC22D3 TSHZ2 TSPAN18 TSPAN31 TSPAN32 TSPOAP1 TTC21A TTC39C TTLL3 TUBG2 TUBGCP6 TULP4 TXK TXNIP UBA7 UBAC2 UBASH3A UBASH3B
UBE2H UBE2Q2 UBL3 UBXN11 UBXN6 UCP2 ULK1 USF1 USF2 USP3 USP36 USP49 USP9X UTRN VAMP2 VAMP3 VAMP4 VCF1 VCPIP1 VEZF1 VHL VIPR1 VPS13A VPS28 VPS36
VPS4B VSIR WASHC5 WBP1 WBP1L WBP2 WDFY1 WDR26 WDR33 WDR37 WDR45 WDR59 WDR86 WHAMM WIPF1 WIPI2 WNK1 WNT5B XPC XRCC2 XRN1 XTBD1 YIPF3 YPEL2 YPEL3
YPEL5 ZAP70 ZBED5 ZBP1 ZBTB16 ZBTB20 ZBTB24 ZBTB25 ZBTB4 ZC2HC1A ZC3HAV1 ZDHHC11 ZDHHC11B ZFAND5 ZFP36 ZFP36L1 ZFP36L2 ZGPAT ZMAT3 ZMIZ2 ZMYM1 ZMYND11 ZNF217 ZNF260 ZNF277
ZNF281 ZNF319 ZNF358 ZNF362 ZNF394 ZNF483 ZNF486 ZNF506 ZNF524 ZNF652 ZNF679 ZNF688 ZNF722 ZNF735 ZNF786 ZNF831 ZNF880 ZNFX1 ZSWIM8 ZYX ZZEF1

Gene set: PMC4676116-12977 2015 226 MOESM1 ESM.xlsx-2012-10-13-analysis Th17 illumi-Supplemental Table S1 Transcripts Up Regulated In Th17 Versus Th1 Subsets
Study: PMC4676116
